Organism: Dictyostelium discoideum
Source: Gene Ontology annotations
Aspect: biological process
Evidence codes: IBA biological aspect of ancestor

Genes annotated directly (2):
- DDB_G0269460 (hypothetical protein): involved in, IBA
- pcf11 (ENTH domain-containing protein): involved in, IBA

GO term: termination of RNA polymerase II transcription, poly(A)-coupled
An RNA polymerase II transcription termination process in which cleavage and polyadenylylation of the mRNA 3' end are coupled to transcription termination.
Identifier: GO:0030846
Parent terms: is a termination of RNA polymerase II transcription
